Amyloid Neuropathies, Familial
Homo sapiens, Enrichr library DisGeNET

Set type: genes associated with a disease
Resource: https://www.disgenet.org

Genes (12):
- APOA1 (apolipoprotein A1)
- APP (amyloid beta precursor protein)
- B2M (beta-2-microglobulin)
- CSF2 (colony stimulating factor 2)
- FAP (fibroblast activation protein alpha)
- GSN (gelsolin)
- LAMC2 (laminin subunit gamma 2)
- LYZ (lysozyme)
- MMP9 (matrix metallopeptidase 9)
- PRNP (prion protein (Kanno blood group))
- RBP4 (retinol binding protein 4)
- TTR (transthyretin)
